# RP11-543N12.1 (CDH13 antisense RNA 1)

Organism: Homo sapiens
Source: LncTarD

Negatively regulated targets (1):
- miR-324-3p: Alzheimer's disease, sponge, cell proliferation(-);apoptosis process(+); PMID 29956723
